Organism: Pseudomonas aeruginosa PAO1
Source: Gene Ontology annotations
Aspect: molecular function
Evidence codes: IBA biological aspect of ancestor; IEA electronic annotation

Genes annotated directly (1):
- rpe: enables, IEA; IBA

GO term: D-ribulose-phosphate 3-epimerase activity
Catalysis of the reaction: D-ribulose 5-phosphate = D-xylulose 5-phosphate.
Identifier: GO:0004750
Parent terms: is a racemase and epimerase activity, acting on carbohydrates and derivatives
